Organism: Homo sapiens
Source: ChEA3 tissue library, endocrine glands
Content: genes co-expressed with the factor in samples of this tissue

Co-expressed genes (300):
RXRA, PRRC2A, CYB561, PDE4A, ZBTB4, SNPH, RAB11FIP3, CBX7, GAA, MAGEE1, CPLANE2, CDIPT, MEF2D, CIC, TMEM129, ZC3H7B, SLC25A23, NUCB1, DMTN, EEIG1, ARF3, INTS1, ATP5PBP5, PTPN23, SLC12A4,
ACTR1B, PRR12, ZNF837, SCAF1, DCTN1, ENPP4, GLTPD2, ZNF664, ATP13A1, CHD3, PIP5K1C, JADE2, ABCA3, MLLT1, RAB5B, NPM2, TLE5, CSRP1, ZBTB22, MAP7, ZNF219, CRB3, ZNF575, SACK1H, TEX261,
PPP6R1, TNK1, H1-0, EIF4E3, SORBS3, GRIK5, DAG1, CDC42BPB, KIF1C, LARP1, DDX54, LRP10, PEX5, CCDC92, BCL2L2, NCOR2, PKP3, TATDN2, DENND1C, MFSD6, ADGRL1, PPP1R26, THRA, CNOT12, CUX1,
EFCAB14, PACS1, TEF, CDC50B, FBXW4, SPRYD3, N4BP3, AF186192.5, PRKCSH, MLLT6, RETREG2, ZMYND11, WDTC1, ZER1, MYO1D, ANXA11, MINK1, SEPTIN5, EIF2AK1, SRCAP, PXN, RP5-1187M17.10, PTMS, ZNF865, LYNX1,
EIF3C, HCG4, EPN3, RCAN2, HCG4P3, FBLN1, ODAD4, DMRT3, PTPA, SGPP2, ZNF777, DDR1, GMIP, ZNF768, SAP30L, HIRIP3, SMKR1, ABHD8, TRIM8, TJP2, DNAJB2, ACTN4, UPF1, CITED2, PHC1P1,
SLC7A8, TFE3, DGCR2, CENPB, CADM4, NCKIPSD, VMO1, CSNK1G2, PLEKHB1, B4GALNT3, CLIC6, ST14, ATN1, CNNM3, FLOT1, LLGL2, HSFX1, SLAIN1, DAB2IP, TAB1, ATP9A, ARHGEF35, TNRC18, RERE, CTDSP2,
TAOK2, PARP3, ENTREP2, DNAJC5, RIBC2, RNF187, ALG12, ANXA7, TMEM127, ACO2, SETD1B, PIGO, RTKN, ACSS3, FKBP8, ZMYND15, SLC27A2, COBL, ILDR1, IQCE, HABP4, ARHGAP44, RAI1, MYO5A, FBRS,
COL26A1, SLC35A4, CAPG, CCDC9, INPP5J, ITPK1, TIGD4, PRLR, RTN1, TBC1D1, LMTK1, MIR1199, DIAPH1, BSPRY, SPR, NAGA, PPP2R5B, SEPTIN9, EFS, IPO8, ATP2C1, RFXAP, PLCL1, VPS26B, MYO1C,
HMCES, GATA3, ADAP1, CTD-2331H12.5, ZDHHC1, RAB11FIP5, NFE2L1, FAM120A, FLII, PMEL, FCF1P2, CIZ1, FOXJ2, ZNF467, LEMD2, SYK, CD9, PSD4, KIF13B, ACVR1B, ROR2, HDAC7, NAP1L2, UNC119B, DDRGK1,
ZFPM1, GPR27, TCEAL2, BX842568.2, CHRNA4, LMTK3, SCAMP5, CASC3, UPK3A, EZR, CCNO, GREM2, PVALB, PDCD6IP, SDF4, LAMB2, CTSZ, RGP1, MPP2, SPTBN2, SGK1, DAXX, PNPLA6, PALLD, PAX1,
SLC4A2, FBXL16, CXCL16, TDRKH, RAB11B, RIPOR1, KRTCAP3, EXD2, SCMH1, CHDH, PPM1H, RAB19, SNRNP200, TINF2, MAPK13, SHKBP1, DND1P1, BCORL1, PCDHAC2, CASR, NEXMIF, CANT1, SHTN1, TSSK5P, NBR1,
PITPNM1, TNFSF12, C6orf89, CCDC86, GGT7, ZNF784, FAM107B, FOXL2, RHOQ, SMO, TGFB1, FBXW5, MCIDAS, DCAF12L2, ZBTB42, CSNK1D, SLC12A7, PKN1, OLFM2, NDRG1, KCNIP3, STAT6, PRRC2B, NDST2, ZNF775

Transcription factor: NFIC (nuclear factor I C)
